Organism: Mus musculus
Source: miEAA, NPInter mature

microRNAs (8):
mmu-miR-1193-3p, mmu-miR-199a-5p, mmu-miR-199b-5p, mmu-miR-370-3p, mmu-miR-490-3p, mmu-miR-7a-5p, mmu-miR-7b-5p, mmu-miR-877-5p

microRNA set: NONMMUG024584
